# cellular response to xenobiotic stimulus

Organism: Saccharomyces cerevisiae S288C
Source: Gene Ontology annotations
Aspect: biological process
Evidence codes: IMP mutant phenotype

Any process that results in a change in state or activity of a cell (in terms of movement, secretion, enzyme production, gene expression, etc.) as a result of a stimulus from a xenobiotic, a compound foreign to the organism exposed to it. It may be synthesized by another organism (like ampicilin) or it can be a synthetic chemical.

Genes annotated directly (4):
- PDR1 (drug-responsive transcription factor PDR1): involved in, IMP PMID:8798494; IMP PMID:9428726
- PDR18 (ATP-binding cassette multidrug transporter PDR18): involved in, IMP PMID:21831043
- PDR3 (drug-responsive transcription factor PDR3): involved in, IMP PMID:8798494; IMP PMID:9428726
- RDS2 (gluconeogenesis transcription factor RDS2): involved in, IMP PMID:11943786

Further genes annotated to more specific terms (6):
- FZF1 (Fzf1p)
- BDS1 (sulfuric ester hydrolase)
- POT1 (acetyl-CoA C-acyltransferase)
- DDI3 (cyanamide hydratase)
- ECM38 (gamma-glutamyltransferase)
- DDI2 (cyanamide hydratase)

Identifier: GO:0071466
Parent terms: is a response to xenobiotic stimulus; is a cellular response to chemical stimulus
Child terms with annotated genes: xenobiotic metabolic process (6)
